Set: A172
Species: Homo sapiens
Database: Harmonizome dataset Sanger Dependency Map Cancer Cell Line Proteomics
Link: https://cellmodelpassports.sanger.ac.uk/passports/SIDM00799
Set type: cell line
Association: gene-cell line associations by differential expression of genes across cell lines
Measurement: protein expression by mass spectrometry

Higher abundance (99):
- FLII (FLII actin remodeling protein)
- CENPH (centromere protein H)
- COG8 (component of oligomeric golgi complex 8)
- NDUFB6 (NADH:ubiquinone oxidoreductase subunit B6)
- NUMBL (NUMB like endocytic adaptor protein)
- CHST14 (carbohydrate sulfotransferase 14)
- AP2B1 (adaptor related protein complex 2 subunit beta 1)
- MRI1 (methylthioribose-1-phosphate isomerase 1)
- HSPA13 (heat shock protein family A (Hsp70) member 13)
- NEK7 (NIMA related kinase 7)
- AP2A1 (adaptor related protein complex 2 subunit alpha 1)
- PODXL (podocalyxin like)
- EHBP1 (EH domain binding protein 1)
- NSMCE1 (NSE1 component of SMC5/6 complex)
- TLE3 (TLE family member 3, transcriptional corepressor)
- RAD18 (RAD18 E3 ubiquitin protein ligase)
- AP2M1 (adaptor related protein complex 2 subunit mu 1)
- SYDE1 (synapse defective Rho GTPase activating protein 1)
- DPM1 (dolichyl-phosphate mannosyltransferase subunit 1, catalytic)
- GLG1 (golgi glycoprotein 1)
- SPDL1 (spindle apparatus coiled-coil protein 1)
- NHERF2 (NHERF family PDZ scaffold protein 2)
- GRAMD1A (GRAM domain containing 1A)
- RPGRIP1L (RPGRIP1 like)
- MANSC1 (MANSC domain containing 1)
- LRP1 (LDL receptor related protein 1)
- UAP1L1 (UDP-N-acetylglucosamine pyrophosphorylase 1 like 1)
- PIKFYVE (phosphoinositide kinase, FYVE-type zinc finger containing)
- DCLK2 (doublecortin like kinase 2)
- AP2A2 (adaptor related protein complex 2 subunit alpha 2)
- PAXBP1 (PAX3 and PAX7 binding protein 1)
- COL5A2 (collagen type V alpha 2 chain)
- ANKRD10 (ankyrin repeat domain 10)
- CAMSAP3 (calmodulin regulated spectrin associated protein family member 3)
- RIC8A (RIC8 guanine nucleotide exchange factor A)
- LAMC3 (laminin subunit gamma 3)
- EML3 (EMAP like 3)
- FADS2 (fatty acid desaturase 2)
- NCOR2 (nuclear receptor corepressor 2)
- PLCD3 (phospholipase C delta 3)
- PPME1 (protein phosphatase methylesterase 1)
- TNFRSF10B (TNF receptor superfamily member 10b)
- CCDC88A (coiled-coil and HOOK domain protein 88A)
- RPS6KA3 (ribosomal protein S6 kinase A3)
- TXNDC15 (thioredoxin domain containing 15)
- MBOAT7 (membrane bound acylglycerophosphatidylinositol O-acyltransferase MBOAT7)
- CYBRD1 (cytochrome b reductase 1)
- URB2 (URB2 ribosome biogenesis homolog)
- TRMT1L (tRNA methyltransferase 1L)
- ALPG (alkaline phosphatase, germ cell)
- STEAP3 (STEAP3 metalloreductase)
- SLC7A3 (solute carrier family 7 member 3)
- SPARC (secreted protein acidic and cysteine rich)
- FABP5P11 (fatty acid binding protein 5 pseudogene 11)
- LOC105375484 (uncharacterized LOC105375484)
- PLSCR3 (phospholipid scramblase 3)
- PLXND1 (plexin D1)
- FSTL1 (follistatin like 1)
- UPF3B (UPF3B regulator of nonsense mediated mRNA decay)
- KATNAL1 (katanin catalytic subunit A1 like 1)
- BRD8 (bromodomain containing 8)
- CEP55 (centrosomal protein 55)
- VPS45 (vacuolar protein sorting 45 homolog)
- DLGAP5 (DLG associated protein 5)
- RAB11FIP5 (RAB11 family interacting protein 5)
- RBPJ (recombination signal binding protein for immunoglobulin kappa J region)
- GNPAT (glyceronephosphate O-acyltransferase)
- NAT14 (N-acetyltransferase 14 (putative))
- CERS2 (ceramide synthase 2)
- ENG (endoglin)
- TBC1D9B (TBC1 domain family member 9B)
- IGF2R (insulin like growth factor 2 receptor)
- FGF2 (fibroblast growth factor 2)
- RBM26 (RNA binding motif protein 26)
- APOB (apolipoprotein B)
- URB1 (URB1 ribosome biogenesis factor)
- MEN1 (menin 1)
- DST (dystonin)
- IFT22 (intraflagellar transport 22)
- TCF25 (TCF25 ribosome quality control complex subunit)
- VAMP7 (vesicle associated membrane protein 7)
- SNX27 (sorting nexin 27)
- POLR2D (RNA polymerase II subunit D)
- ATG9A (autophagy related 9A)
- GBF1 (golgi brefeldin A resistant guanine nucleotide exchange factor 1)
- LDLR (low density lipoprotein receptor)
- GNA11 (G protein subunit alpha 11)
- PALM (paralemmin)
- PBXIP1 (PBX homeobox interacting protein 1)
- WRAP53 (WD repeat containing antisense to TP53)
- LMO7 (LIM domain 7)
- AP2S1 (adaptor related protein complex 2 subunit sigma 1)
- GNAI2 (G protein subunit alpha i2)
- CEP170 (centrosomal protein 170)
- STAM2 (signal transducing adaptor molecule 2)
- ABCF3 (ATP binding cassette subfamily F member 3)
- PPP1R21 (protein phosphatase 1 regulatory subunit 21)
- GCLC (glutamate-cysteine ligase catalytic subunit)
- CADM4 (cell adhesion molecule 4)

Lower abundance (98):
ACAD8, AGAP3, AK2, AKR1C3, ALG5, ARMCX3, ATAD3A, BRAT1, C4A, CENPK, CNPY2, CSTF2, CTDP1, DBH, DFFA, DLAT, DLST, DNAAF10, EHHADH, EMG1, FAM91A1, FCRLA, FUBP3, GALNS, GALNT7,
GLYR1, HDHD2, HKDC1, HOXD3, IFT27, IFT74, INPP4B, ITM2B, KTN1, LAP3, LLPH, LOC100422168, LOC646626, LYSMD2, LZIC, MECR, MED26, MFSD6, MICU2, MIX23, MOCS2, MROH2B, MRPL52, MRPS27, NKRF,
NOA1, NOL7, NOP10, NOP58, NSL1, PARG, PCK2, PDCD4, PHC2, PHF3, PINX1, PLEKHA1, POU6F2, PPA2, PRDX2, PREP, PRPF38B, PUS7, RCC1, RGS12, RPF1, RTTN, SCAF11, SCARB1, SEPHS1,
SIRT1, SNX29, SPAG7, SPOUT1, SRP19, SUPV3L1, SYT6, THNSL1, TIMM13, TIMM8A, TMED5, TMX1, TPMT, TRAPPC4, TRMT61A, TXLNA, UBAC1, UBE2V2, UBQLN4, USP29, VPS11, ZC3H13, ZNF326
